pyrimidine nucleotide transport
Saccharomyces cerevisiae S288C, Gene Ontology annotations

The directed movement of a pyrimidine nucleotide, any compound consisting of a pyrimidine nucleoside esterified with (ortho)phosphate, into, out of or within a cell.

Identifier: GO:0006864
Parent terms: is a nucleotide transport
Child terms with annotated genes: pyrimidine nucleotide import into mitochondrion (1)
Aspect: biological process
Evidence codes: IDA direct assay

Genes annotated directly (1):
- RIM2 (Rim2p): involved in, IDA PMID:16194150
